Structure: M.vlpa
Species: Caenorhabditis elegans
Database: Alliance of Genome Resources curated wild-type expression
Description: post-embryonic cell of pedigree M.vlpa
Identifier: WBbt:0007183
Parent terms: is a post-embryonic cell

Genes expressed here (5):
- fozi-1 (Formin-homology and zinc finger domains protein 1): (Nematoda Life Stage, immunohistochemistry) PMID:17138663
- hlh-8 (Twist-related protein): (Nematoda Life Stage, immunohistochemistry) PMID:9716413; (Nematoda Life Stage, in situ reporter) PMID:9716413
- lin-12 (lin-12/Notch intracellular domain): (Nematoda Life Stage, in situ reporter) PMID:8647389
- sem-2 (Transcription factor sem-2): (Nematoda Life Stage, in situ reporter) PMID:21307099
- unc-130 (Forkhead box protein unc-130): (Nematoda Life Stage, expression assay) PMID:29155044; (Nematoda Life Stage, in situ reporter) PMID:29155044
